Organism: Mus musculus
Source: miEAA, miRWalk GO mature

microRNAs (18):
mmu-miR-124-3p mmu-miR-125b-5p mmu-miR-181a-5p mmu-miR-184-3p mmu-miR-194-5p mmu-miR-19b-3p mmu-miR-26a-5p mmu-miR-297a-5p mmu-miR-301b-3p mmu-miR-31-5p mmu-miR-324-3p mmu-miR-324-5p mmu-miR-326-3p mmu-miR-340-5p mmu-miR-466h-5p mmu-miR-7b-5p mmu-miR-9-5p mmu-miR-96-5p

microRNA set: GO0042813 wnt activated receptor activity
